Organism: Homo sapiens
Source: DisGeNET, curated associations
Class: Finding

Associated genes (5):
- ABAT (4-aminobutyrate aminotransferase): score 0.30; CTD; 1 papers
- CHRNB2 (cholinergic receptor nicotinic beta 2 subunit): score 0.30; CTD; 1 papers
- PMP22 (peripheral myelin protein 22): score 0.30; CTD; 1 papers
- ATXN7 (ataxin 7): score 0.30; CTD; 1 papers
- TTPA (alpha tocopherol transfer protein): score 0.30; CTD; 1 papers

Disease: Reflex, Knee, Abnormal
UMLS: C0751477
